Organism: Caenorhabditis elegans
Source: Gene Ontology annotations
Aspect: cellular component
Evidence codes: IBA biological aspect of ancestor; IDA direct assay; IEA electronic annotation; IPI physical interaction; ISS sequence or structural similarity

Genes annotated directly (10):
- capg-2: part of, IPI PMID:19119011; IBA
- dpy-26: part of, IPI PMID:19119011
- capg-1: part of, IPI PMID:19119011; IEA; IBA
- ccep-290 (uncharacterized protein): part of, IBA
- smc-4 (Structural maintenance of chromosomes protein 4): part of, IPI PMID:19119011; IBA
- kle-2 (Condensin-2 complex subunit kle-2): part of, IPI PMID:19119011; IBA
- mix-1 (Mitotic chromosome and X-chromosome-associated protein mix-1): part of, IPI PMID:19119011; IBA
- hcp-6 (Condensin-2 complex subunit hcp-6): part of, IDA PMID:15557118; IPI PMID:19119011; IEA; IBA; 1 more
- dpy-28: part of, IPI PMID:19119011; IBA
- dpy-27 (Chromosome condensation protein dpy-27): part of, IBA

GO term: condensin complex
A multisubunit protein complex that plays a central role in chromosome condensation in meiosis and mitosis.
Identifier: GO:0000796
Parent terms: is a protein-containing complex; part of chromosome
